Organism: Homo sapiens
Source: Harmonizome dataset InterPro Predicted Protein Domain Annotations
Set type: protein domain
Association: protein-protein domain associations by sequence similarity to domain signatures
Measurement: association by computational motif search

Genes (22):
- ANKRD13D (ankyrin repeat domain 13D)
- MNAT1 (MNAT1 component of CDK activating kinase)
- USP25 (ubiquitin specific peptidase 25)
- ANKRD13A (ankyrin repeat domain 13A)
- ANKIB1 (ankyrin repeat and IBR domain containing 1)
- PSMD4 (proteasome 26S subunit ubiquitin receptor, non-ATPase 4)
- EPS15 (epidermal growth factor receptor pathway substrate 15)
- ZFAND2B (zinc finger AN1-type containing 2B)
- USP37 (ubiquitin specific peptidase 37)
- DNAJB2 (DnaJ heat shock protein family (Hsp40) member B2)
- USP28 (ubiquitin specific peptidase 28)
- STAM (signal transducing adaptor molecule)
- EPN1 (epsin 1)
- EPN3 (epsin 3)
- UIMC1 (ubiquitin interaction motif containing 1)
- EPN2 (epsin 2)
- STAM2 (signal transducing adaptor molecule 2)
- HGS (hepatocyte growth factor-regulated tyrosine kinase substrate)
- PARP10 (poly(ADP-ribose) polymerase family member 10)
- ANKRD13B (ankyrin repeat domain 13B)
- ATXN3 (ataxin 3)
- ATXN3L (ataxin 3 like)

Set: Ubiquitin interacting motif
Link: https://www.ebi.ac.uk/interpro/entry/IPR003903
